Organism: Homo sapiens
Source: MSigDB 2026.2.Hs, GO biological process

Members (22):
ACACB, APOB, C3, CD36, EHD1, HILPDA, IKBKE, LPL, MIR10B, MIR144, MIR34A, MSR1, NFKB1, PLA2G10, PLIN2, PLIN3, PLIN5, SCARB1, SREBF2, TAOK3, VSTM2A, ZC3H12A

Gene list: GOBP_POSITIVE_REGULATION_OF_LIPID_STORAGE
positive regulation of lipid storage
Exact source: GO:0010884
